Organism: Gallus gallus
Source: Gene Ontology annotations
Aspect: biological process
Evidence codes: IBA biological aspect of ancestor; IEA electronic annotation; ISS sequence or structural similarity

Genes annotated directly (2):
- NME6 (NME/NM23 nucleoside diphosphate kinase 6): involved in, IBA; IEA
- CHEK1 (checkpoint kinase 1): involved in, ISS

Genes annotated directly: involved in, IEA (4):
- TOM1L1 (target of myb1 like 1 membrane trafficking protein)
- BMP4 (bone morphogenetic protein 4)
- TOM1L2 (target of myb1 like 2 membrane trafficking protein)
- BMP7 (bone morphogenetic protein 7)

Further genes annotated to more specific terms (20):
- ATM (ATM serine/threonine kinase)
- BUB1 (BUB1 mitotic checkpoint serine/threonine kinase)
- BUB1B (BUB1 mitotic checkpoint serine/threonine kinase B)
- FBXO5 (F-box protein 5)
- GSG2 (germ cell associated 2, haspin)
- KLHL22 (kelch like family member 22)
- KNTC1 (kinetochore associated 1)
- MAD1L1 (MAD1 mitotic arrest deficient like 1)
- MAD2L1 (mitotic arrest deficient 2 like 1)
- PLK1 (polo like kinase 1)
- RAD21 (RAD21 cohesin complex component)
- SPDL1 (spindle apparatus coiled-coil protein 1)
- TEX14 (testis expressed 14, intercellular bridge forming factor)
- TPR (translocated promoter region, nuclear basket protein)
- TRIP13 (thyroid hormone receptor interactor 13)
- TTK (TTK protein kinase)
- USP44 (ubiquitin specific peptidase 44)
- ZNF207 (zinc finger protein 207)
- ZW10 (zw10 kinetochore protein)
- ZWILCH (zwilch kinetochore protein)

GO term: negative regulation of mitotic nuclear division
Any process that stops, prevents or reduces the rate or extent of mitosis. Mitosis is the division of the eukaryotic cell nucleus to produce two daughter nuclei that, usually, contain the identical chromosome complement to their mother.
Identifier: GO:0045839
Synonyms: down regulation of mitosis; down-regulation of mitosis; downregulation of mitosis; negative regulation of mitosis
Parent terms: is a regulation of mitotic nuclear division; is a negative regulation of cell cycle process; is a negative regulation of mitotic cell cycle; is a negative regulation of nuclear division
Regulates: negatively regulates mitotic nuclear division
Child terms with annotated genes: negative regulation of mitotic metaphase/anaphase transition (20)
